response to temperature stimulus
Rattus norvegicus, Gene Ontology annotations

Any process that results in a change in state or activity of a cell or an organism (in terms of movement, secretion, enzyme production, gene expression, etc.) as a result of a temperature stimulus.

Identifier: GO:0009266
Synonyms: response to thermal stimulus
Parent terms: is a response to abiotic stimulus
Child terms with annotated genes: response to heat (106); response to cold (54); detection of temperature stimulus (35); thermosensory behavior (2); thermotaxis (2); cellular response to temperature stimulus (3)
Aspect: biological process
Evidence codes: IDA direct assay; IEA electronic annotation; IEP expression pattern; ISO sequence orthology; ISS sequence or structural similarity

Genes annotated directly (6):
- Top1 (DNA topoisomerase I): involved in, IEP PMID:9076473
- Acot11 (acyl-CoA thioesterase 11): involved in, IEA; ISO
- Ucp1 (uncoupling protein 1): involved in, ISS; IEA; ISO
- F3 (coagulation factor III, tissue factor): involved in, IEP PMID:16902157
- Aldh18a1 (aldehyde dehydrogenase 18 family, member A1): involved in, IDA PMID:6131890
- Hmgcs2 (3-hydroxy-3-methylglutaryl-CoA synthase 2): involved in, IEP PMID:10357839

Genes annotated directly: acts upstream of or within, ISO (8):
- Atp1a3 (ATPase Na+/K+ transporting subunit alpha 3)
- Comt (catechol-O-methyltransferase)
- Kcnq2 (potassium voltage-gated channel subfamily Q member 2)
- P2rx3 (purinergic receptor P2X 3)
- Rnf170 (ring finger protein 170)
- Trpm8 (transient receptor potential cation channel, subfamily M, member 8)
- Trpv2 (transient receptor potential cation channel, subfamily V, member 2)
- Trpv3 (transient receptor potential cation channel, subfamily V, member 3)

Further genes annotated to more specific terms (179):
Abraxas2, Acadl, Acadm, Acadvl, Adora1, Adrb1, Adrb2, Adrb3, Agt, Akt1, Ano1, Ano3, Appl2, Arpp21, Arrb2, Asic3, Atp2a2, Atp5f1b, Atxn3, Bag3, Bltp1, Calca, Cartpt, Casq1, Cdh8,
Cdkn1a, Ces1d, Cetn1, Cftr, Chrna7, Cidea, Cirbp, Ckm, Clpb, Cntnap2, Crnn, Cryaa, Cryab, Cxcl10, Cxcl12, Cxcr4, Daxx, Dhx36, Dhx9, Disc1, Dnaja1, Dnaja2, Dnaja3, Dnaja4, Dnajb1,
Dnajc3, Drgx, Eef1d, Eif2ak3, Eif2ak4, Eif2b1, Eif2b2, Eif2b3, Eif2b4, Eif2b5, Eif2s1, Ephb1, Fgf1, Gclc, Grik2, Hdac2, Hikeshi, Hmox1, Hpcal4, Hsbp1, Hsbp1l1, Hsf1, Hsf3, Hsp90aa1, Hsp90ab1,
Hspa1a, Hspa1b, Hspa2, Hspa8, Hspb1, Hspb2, Hspb6, Hspd1, Htr2a, Htra2, Ier5, Igf1, Il1a, Il1r1, Irak1, Jund, Kcnk4, Lipa, Lipe, Lrp11, Lxn, Lyn, Map2k7, Mb, Mcrip2,
Metrnl, Mill1, Mill2, Mki67, Mmp24, Mtor, Myof, Nf1, Nfe2l1, Ngfr, Nmi, Nos1, Nos3, Nr2f6, Nrg1, Ntrk1, Ntsr1, Nup160, Opn4, Osm, Pawr, Pcsk1n, Pdcd6, Pdcl3, Pirt,
Plac8, Plin1, Pmp22, Prdm12, Prkaa1, Prkaca, Psip1, Ptgs2, Rasa3, Rbbp7, Rbm3, Rho, Rnf34, Saxo1, Saxol1, Scara5, Scn10a, Scn11a, Scn2b, Scn9a, Scrn3, Slc12a5, Slc27a1, Slc52a3, Slc9a1,
Slco1b2, Slu7, Sod1, St8sia1, Stac, Stub1, Sumo1, Tac1, Tac4, Tfec, Thra, Tlr4, Tmem135, Tp53, Tp53inp1, Tpr, Trpa1, Trpm2, Trpv1, Trpv4, Ucp2, Ucp3, Vcp, Vgf, Vwf,
Wdr47, Xylt1, Ywhae, Zfp516
